NONHSAG035941
Homo sapiens, miEAA, NPInter mature

microRNAs (6):
hsa-miR-1298-5p hsa-miR-142-3p hsa-miR-3118 hsa-miR-340-5p hsa-miR-5590-3p hsa-miR-668-3p
